# endomitotic oocytes WBPhenotype:0000668

Organism: Caenorhabditis elegans
Source: WormEnrichr library RNAi Phenotypes WormBase 2018
Set type: genes associated with a phenotype

Genes (30):
- gdi-1 (Rab GDP dissociation inhibitor)
- fli-1 (Protein flightless-1 homolog)
- cki-1 (Cyclin-dependent kinase inhibitor 1)
- pat-10 (EF-hand domain-containing protein)
- snr-2 (putative small nuclear ribonucleoprotein-associated protein B)
- let-70 (Ubiquitin-conjugating enzyme E2 2)
- plc-3 (1-phosphatidylinositol 4,5-bisphosphate phosphodiesterase gamma plc-3)
- stim-1 (Stromal interaction molecule 1)
- mrpl-45 (Large ribosomal subunit protein mL45)
- ten-1 (EGF-like domain-containing protein;Teneurin-1;Tox-GHH domain-containing protein)
- pyp-1 (Inorganic pyrophosphatase 1)
- mpk-1 (Mitogen-activated protein kinase mpk-1)
- puf-6 (Pumilio domain-containing protein 6)
- mdf-1 (uncharacterized protein)
- hsp-90 (Heat shock protein 90)
- puf-7 (Pumilio domain-containing protein 7)
- mdf-2 (HORMA domain-containing protein;Mitotic spindle assembly checkpoint protein MAD2A)
- par-3 (PDZ domain-containing protein;Partitioning defective protein 3)
- dlg-1 (Disks large homolog 1)
- sti-1 (Stress-induced-phosphoprotein 1)
- hpl-2 (Chromobox protein homolog hpl-2)
- vha-8 (V-type proton ATPase subunit E)
- puf-5 (Pumilio domain-containing protein 5)
- plc-1 (1-phosphatidylinositol 4,5-bisphosphate phosphodiesterase epsilon-1;Phosphoinositide phospholipase C)
- lev-11 (Levamisole resistant protein 11;Tropomyosin;Tropomyosin isoforms a/b/d/f;Tropomyosin isoforms c/e)
- srpa-72 (Signal recognition particle subunit SRP72)
- dss-1 (putative 26S proteasome complex subunit dss-1)
- let-413 (PDZ domain-containing protein;Protein Scribble homolog let-413)
- itr-1 (Inositol 1,4,5-trisphosphate receptor itr-1)
- rho-1 (Ras-like GTP-binding protein rhoA)
